positive regulation of anterograde synaptic vesicle transport
Homo sapiens, Gene Ontology annotations

Any process that activates or increases the frequency, rate or extent of anterograde synaptic vesicle transport.

Identifier: GO:1903744
Synonyms: up regulation of anterograde synaptic vesicle transport; up-regulation of anterograde synaptic vesicle transport; upregulation of anterograde synaptic vesicle transport
Parent terms: is a positive regulation of vesicle transport along microtubule; is a positive regulation of synaptic vesicle transport; is a regulation of anterograde synaptic vesicle transport
Regulates: positively regulates anterograde synaptic vesicle transport
Aspect: biological process
Evidence codes: IBA biological aspect of ancestor; ISS sequence or structural similarity

Genes annotated directly (2):
- MAP2 (microtubule associated protein 2): involved in, ISS (occurs in sensory neuron of dorsal root ganglion)
- BORCS5 (BLOC-1 related complex subunit 5): involved in, IBA
